# congenital myopathy 15

Organism: Caenorhabditis elegans
Source: Alliance of Genome Resources disease annotations
Evidence codes: IEA electronic annotation

A congenital myopathy that is characterized by symptom onset soon after birth and that has material basis in heterozygous mutation in the TNNC2 gene on chromosome 20q13. Affected infants are hypotonic and have severe respiratory insufficiency and feeding problems, sometimes requiring mechanical ventilation or tube feeding.

Associated genes (1):
- tnc-2 (Troponin C): implicated via orthology, IEA based on TNNC2 (Hsa)

Identifier: DOID:0081347
Synonyms: CMYO15; CMYP15; MYONRI; MYOPATHY, CONGENITAL, WITH NEONATAL RESPIRATORY INSUFFICIENCY
Parent terms: is a autosomal dominant disease; is a congenital myopathy; is a neonatal respiratory failure
